Organism: Homo sapiens
Source: Harmonizome dataset DepMap CRISPR Gene Dependency
Set type: cell line
Association: gene-cell line associations by sensitivity of cell line to gene knockdown
Measurement: relative cell proliferation

Genes (324):
RAP1GDS1, ELK3, CDK17, HNRNPAB, FGD1, FBXL3, ISG15, ETV5, BLVRA, FAM161B, WASL, LLGL1, ZMIZ2, DUSP5, MYO10, RSU1, DNTTIP1, TBPL1, STX12, MIDEAS, PRRC2B, MARF1, SRC, OR10A3, RHBDD2,
KIF20B, ERBIN, EDC3, MACO1, BRPF3, PDGFB, BHLHE40, PDYN, ADCY7, PAPOLG, SLC35A5, BCAR3, RHOG, CNTROB, PCIF1, CEP85L, CSK, BMPR2, KIF2A, SCAF8, SUN5, ASB7, PEA15, VPS35L, CAMSAP2,
CDRT15L2, ROGDI, DIAPH1, KIF2B, ATP6V0A1, CPQ, LOC105375355, PTPN1, BCAR1, MNMIP1, KLB, KLF10, RCE1, RGS6, CREBBP, CAMK2B, SCAPER, MCPH1, CSAD, RBM6, PINX1, BIN2, CPNE1, TTC14, SPRING1,
CEP250, MARK3, BAG4, VASP, PAK4, KDM4B, RAPGEF1, NPC1, PDXDC1, MTMR3, UGT2B7, RASSF8, CDH2, ZG16, MAGEA4, EVA1A, SLC45A2, SLC2A4, ARPC5L, LCE3C, UBR3, RRAS2, SEPTIN2, PLA2G12A, DNAJC13,
DDR1, TEX22, GTF2H5, ZNF479, ASNS, RBBP7, RAF1, SLC52A1, MSL3, ARHGEF17, H2BW1, ZNF384, FCAMR, RALGPS2, LYPLA2, ZNRD2, SET, NTAQ1, OR5K3, C1QL2, ECT2L, SUMO1, PGAM2, CHSY1, R3HDM1,
TRPC7, SLC22A17, SMPD3, RAB21, IGF2BP2, CMPK2, RNASEH2B, DDX17, DTX2, ADGRB2, DRG2, DCP2, TLK1, RAI14, DPH5, ELAVL1, CDK3, CCNY, GNA13, CXCR5, ZNF800, SLC18A3, SPNS1, CCM2, LSM14A,
RXRA, GPC2, MTSS2, ZFYVE1, UGT2B11, KIAA1217, LUC7L2, ROCK2, BPIFB3, NOTCH4, ZC3HC1, PHF8, CABIN1, WFDC8, KLF3, SAMD4A, RGL3, CIB4, DPP3, ZNF341, EDC4, EIF4H, PTPRZ1, MCTP1, CHTOP,
TCF7, APEX2, ZBTB12, ADAT2, CNPY4, UBE4B, USP18, SOX12, PLEK, HNRNPA0, OTOP3, STK11, USP1, ATRN, PXK, C19orf25, ZNF526, SP1, ZER1, CFAP92, BCL2L12, ANKRD11, FRMD4A, PRUNE1, DIS3L2,
KGD4, RYR1, KRT72, IER2, DOCK4, OR8S1, SLC22A25, TXNDC9, TM4SF18, TAF11, RCSD1, MYO7B, METTL15, PXN, PIAS1, ARL8B, NACC1, CYP17A1, SELENOT, NAV2, DPEP2, SLC26A11, POTEF, CRTAC1, RBM7,
TTC5, MIX23, BCL2L11, ERAP1, JHY, ZNF619, DNAJB13, MARK2, PRKAR1A, PRSS3, ADH5, LUZP1, IST1, MESD, GPATCH11, PLAGL2, RBM45, UBALD1, PRM2, ZNFX1, CLEC18B, DAB1, ACTR5, UBE2D4, LEMD2,
PCDH9, ENGASE, HDDC3, SPTLC2, GSTA1, PCM1, PRR22, NEB, PSG4, SH3BP1, SCAF11, CD86, ITLN2, FLII, GPRIN3, LCN12, PLAUR, RGMB, CYB5B, DPF3, SEPHS1, ARMC12, RNF148, AGO4, TRIR,
CARD14, LCE1B, ACSL3, ENTPD5, RIPK3, RAMP3, DBNL, VAC14, SOX7, RFC1, CHRNA9, BPIFA3, TGM3, ANKS1A, ACP3, AASDH, TNNT2, ZDHHC17, OR4D9, RPS6KB1, ORC2, TMEM217, MARCHF10, DNAL1, EXD2,
ZNF792, SETD5, LTBP1, SACK1A, TAF13, IFNA14, HEMK2, CCDC144A, TTYH2, OR52N4, FXYD7, HNRNPD, ELOVL1, GSTM2, SP110, MAPK14, PKD2L2, GLTP, ASH2L, DNAJC22, ILK, CSDE1, PCP2, CPNE9

Gene list: CAL62
Link: https://depmap.org/portal/cell_line/ACH-000174
